microRNA set: FOXJ3
Species: Homo sapiens
Database: miEAA, miRTarBase mature

microRNAs (71):
- hsa-let-7a-5p
- hsa-miR-106a-5p
- hsa-miR-106b-5p
- hsa-miR-1179
- hsa-miR-122-5p
- hsa-miR-1285-3p
- hsa-miR-1305
- hsa-miR-130b-3p
- hsa-miR-17-5p
- hsa-miR-196a-5p
- hsa-miR-197-3p
- hsa-miR-20a-5p
- hsa-miR-20b-5p
- hsa-miR-27a-3p
- hsa-miR-27b-3p
- hsa-miR-28-5p
- hsa-miR-31-5p
- hsa-miR-3117-5p
- hsa-miR-3139
- hsa-miR-3157-5p
- hsa-miR-3187-5p
- hsa-miR-335-3p
- hsa-miR-342-3p
- hsa-miR-3609
- hsa-miR-3662
- hsa-miR-3675-3p
- hsa-miR-371a-5p
- hsa-miR-371b-5p
- hsa-miR-372-5p
- hsa-miR-373-5p
- hsa-miR-376c-3p
- hsa-miR-377-3p
- hsa-miR-3908
- hsa-miR-3942-5p
- hsa-miR-425-5p
- hsa-miR-4432
- hsa-miR-4639-3p
- hsa-miR-4684-5p
- hsa-miR-4691-3p
- hsa-miR-4696
- hsa-miR-4703-5p
- hsa-miR-4796-3p
- hsa-miR-494-3p
- hsa-miR-498-5p
- hsa-miR-508-5p
- hsa-miR-5089-3p
- hsa-miR-513a-5p
- hsa-miR-5189-5p
- hsa-miR-519d-3p
- hsa-miR-526b-3p
- hsa-miR-548ah-5p
- hsa-miR-548c-3p
- hsa-miR-5585-3p
- hsa-miR-5589-3p
- hsa-miR-610
- hsa-miR-612
- hsa-miR-616-5p
- hsa-miR-6512-3p
- hsa-miR-661
- hsa-miR-6720-5p
- hsa-miR-6771-3p
- hsa-miR-6800-5p
- hsa-miR-6802-3p
- hsa-miR-6849-3p
- hsa-miR-6860
- hsa-miR-708-5p
- hsa-miR-766-3p
- hsa-miR-8064
- hsa-miR-93-5p
- hsa-miR-939-3p
- hsa-miR-95-5p
